# Recurrent systemic pyogenic infections

Organism: Homo sapiens
Source: Human Phenotype Ontology gene annotations

Increased susceptibility to systemic pyogenic infections as manifested by recurrent episodes of systemic pyogenic infections.

Genes with this phenotype in their diseases (5):
- GPR35 (G protein-coupled receptor 35): Primary sclerosing cholangitis (ORPHA:171)
- LYST (lysosomal trafficking regulator): Chediak-Higashi syndrome (OMIM:214500)
- MST1 (macrophage stimulating 1): Primary sclerosing cholangitis (ORPHA:171)
- SEMA4D (semaphorin 4D): Primary sclerosing cholangitis (ORPHA:171)
- TCF4 (transcription factor 4): Primary sclerosing cholangitis (ORPHA:171)

Identifier: HP:0005429
Parent terms: is a Recurrent bacterial infections
